# mmu-miR-182-5p

Organism: Mus musculus
Source: RegNetwork

Targets (1028):
Spin1, Timm10, Ap1s2, Tspan9, Mast4, Cadm2, Elavl4, Hecw2, Lrp2, D630045J12Rik, Ntf3, Creb1, Flt1, Pcdh8, 4930503E14Rik, Creb5, Dclre1b, Gdf6, Flot1, Qser1, Fbxo41, Rasef, Bcl2l12, Celf2, Dixdc1,
Txnl1, Bnip2, Gprc5b, Map1a, Rgs17, Rab1b, Pld1, Tmem68, Otc, Zfp280b, Atp2a2, Frem1, Zfp697, Fam184b, Castor2, Fbxw11, Etv3, Tnip3, Nrf1, Sypl1, Foxp2, Rhebl1, Bace2, Pmis2, Myocd,
Ostf1, Stk36, Chst1, Htr1a, Alg9, Cyb5b, Iqsec2, Rnf139, Ctdspl, Acvr1c, Cdh20, B3gnt2, Gria3, Numb, Etl4, Adgrl2, Ywhae, Farp1, Med12l, Pcmtd1, Ogt, Lhx3, Nsd1, Bag4, Ccdc92,
Sp3, Fut9, Parva, Pi4k2a, B4galnt1, Hand1, Emc10, Gpr158, Rab19, Stc1, Galc, Pcnx1, Bcl11a, Lin28b, Gad2, Arrdc3, Cdc42bpg, Ppp1r11, Aff4, Sez6l2, Atxn7, Ncald, Elavl2, Mthfs, Abhd2,
Cdc42bpa, Eif4a2, Cyp2a4, Usp24, Rell1, Bod1l, Rcor1, Vcl, Cebpa, Septin7, Cnnm3, Dynll2, Arf4, Khdrbs3, Aebp2, Gys2, Pdgfa, Nf1, Adra2c, Lats2, Slc7a8, Rpgr, Dhx40, Eml4, AI314180,
Rere, Sinhcaf, Pnisr, Dnajc30, Prkce, Kcnj14, Chst15, Cask, Rnf144b, Med14, Jmjd1c, Coro1c, Pdk4, Phf20l1, Nus1, Rdx, Rapgef4, Phyhipl, Defb48, Shisal2b, Spmap2l, Camk2n1, Hspa13, Hoxb5, Vat1l,
Kctd7, Ppip5k1, Sbds, Topbp1, Gca, Map3k3, Prune2, Foxo1, Sdc2, Crtc1, Htr2a, Far1, Usp13, Stx5a, Sos1, Ccdc117, Kcmf1, B3galt1, Poli, Zcchc3, Htr2c, Rsu1, Cmss1, Cog3, Ephb1,
Camsap2, Msl2, Ahcyl1, Nrn1, Kcnc2, Wdr82, Tenm4, Samd4, Myb, Kcnj2, Eif4ebp2, Zbtb14, Rcn1, Zbtb37, Tapt1, Sema3f, Inpp5a, Insig1, Dcc, Ube2k, Yes1, Kdm2b, Ppp4r2, Opn3, Mtm1,
Orc5, Zhx2, Zkscan3, Rac1, Chmp2b, Foxn2, Zfc3h1, Nox4, Slc25a1, Scn9a, Nr6a1, Wnk1, Nap1l1, Carf, Taf4, Dtna, Bicd2, Dedd, Nampt, Amotl2, Col12a1, Rwdd3, Phip, Zfp474, Tut4,
Tcf7l2, Eif4ebp3, Fam171a1, Elavl1, Chl1, Kcnh5, Trp53inp2, Sertad4, Ptpn1, Ube2e3, Thoc2, Grm5, Git2, Nrap, BC024659, Scn1a, Slc7a14, Reps2, Tbr1, Peli1, Mctp2, Cd9, St3gal2, Rgs2, Cacna2d2,
Igsf10, Sh2d1a, Wdr47, Trim46, Eea1, Slc8a1, Dpysl5, Entpd1, Cers2, Bcl2, Nxph1, Tacc1, Ssx2ip, Tnrc6a, Wipf1, Gorasp1, Nptx1, Cnot6l, Celf1, Mras, Ccnd2, Ero1b, Zbtb41, Rpusd4, Clint1,
Pik3ap1, Scrt1, C77370, Oxsr1, Trmt10b, Cttn, Slain2, Dgkb, Nnt, Prkcz, Reck, Tnrc6b, Aldh6a1, Sik1, Slc44a2, Ddx19b, Snx4, Arel1, Cyrib, Lonrf2, Rcc2, Camta1, Tube1, Wdr5, Sc5d,
Sos2, Bltp3a, Rarg, Evi5, Tmod2, Ralgapb, Cep170, Dgkk, Bcl2l13, Ppfibp1, Dbx1, Cbln4, S1pr1, Kmt2a, Tex2, Fat3, Adgra2, Aadat, Tmem127, Alg13, Slc25a28, Slc35a1, Astn1, Ttbk2, Krt33a,
Rnf130, Plppr4, Plekhg3, Tmed7, Stag1, Ppp3r1, Ep300, Phf21a, Wasl, Wdr76, Prss16, Lrp1b, Acot11, Reep1, Med1, Parpbp, Slc35a2, Cyld, Kctd2, Fxr1, Rab10, Gcnt1, Emx2, Lamc1, Dcaf12,
Pan3, Setd7, Ube2l3, Ppp1r2, Lrch2, Adam19, Slc35c1, Myo1c, Ppp6c, Mark3, Phldb1, Clock, Paip2, Asb4, Gmfb, BC017647, Zfp384, Nptx2, Slc22a5, Vat1, Rab6b, Ell, Grhl2, Numbl, Fbxo33,
Denr, Grb2, Ntm, Srrm4, Cldn2, Sgms1, Prkd1, Polr3g, Plch1, Rrp12, Foxp1, Ints13, Mrpl53, Cfl1, Atp1b3, Chrna7, Myo19, Ss18l1, Kcnk10, Cd38, Fam167a, Dyrk1a, Eif5, Abtb3, Pafah1b1,
Tmem198, Vps11, Arl6, Mmp16, Zfp668, Tctn3, U2af2, Taf4b, Cd2ap, Sgk3, Etf1, Znrf1, Mpped2, Bdnf, Lrrk1, Pbx2, Pou3f3, Trpm3, Klhl7, Ebf3, Cox7b, Tox3, Ctdsp1, Gpd2, Yipf4,
Col5a1, Sorcs1, Add3, Agtpbp1, Gid4, Gpatch2, Cadm1, Lims1, Luzp1, Opcml, Mphosph9, Tex26, Casp2, Tmem164, Zic2, Myo1d, Appl1, Nr5a2, 9330159F19Rik, Ube3c, Cnn3, Zfp704, Krtap13-1, Slc39a13, Ttyh3,
Pou4f1, Eif3j1, Prrx1, Champ1, Septin9, Fgd2, Slc25a51, Tagln3, Bmp2k, Zzef1, Amph, Atat1, Slc5a3, Kcnma1, Msn, Dlat, Cntnap1, Ankrd22, Hdac9, Tspan14, Hoxa10, Trim37, Lgi1, Ankrd27, Ptprg,
Tmem98, Fam53c, Zbtb7a, Epb41l1, Cuedc1, Zdhhc5, Nudt10, Prkacb, Spry4, Wfdc9, Pdzd4, Cfh, Fnta, Fndc3b, Wdr5b, Prlr, Cdc42se1, Tmem115, Fem1b, Efnb2, Ppp1r13b, Serpinb2, Kcna1, Ank3, Vldlr,
Trabd2b, Syn1, Cdc23, Brinp2, Asb1, Armc1, Plcd4, Isl1, Epdr1, Ablim1, Snx13, Tgfbi, Rfx3, Magel2, Pcdh18, St8sia1, Arl4c, Rab40b, Ppp1r9b, Smad7, Cops4, Tnfsf4, Tpm1, Babam2, Pik3ca,
Skp2, Fbn2, Thbs1, Sox6, Mbnl2, Map2k1, Erg, Dmxl1, Rab5if, Ikzf1, Bnip3, Galnt2, Rev1, Ttc13, Zic3, Phf6, Mgat4c, Rad23b, Smcr8, Snx30, Epha7, Pdzd2, Zhx1, Kif19a, Creb3l1,
Slamf8, Skil, Alyref, Slc22a23, Mak, Plod2, Fmr1, Spats2l, Ibsp, Alpl, Prelid3b, Celsr1, Morc4, Fam168a, Rab23, Clvs1, Gm6878, Tcf12, Gnai3, Gna13, Stox2, Retreg1, Ube2r2, Mtch2, Slco3a1,
Bcat2, Tnip1, Ccar2, Arhgap17, Adam22, Slc16a2, Rwdd4a, Dmrt3, Selenoi, Sh3pxd2b, Rai2, Braf, Chst10, Ift122, Dab2ip, Mapre1, Tgfbr3, Pde7b, Egln1, Ppp1r21, Tmem47, Slc35g1, Prtg, Fga, Rmi2,
Areg, B4galt6, Adam10, Rab3c, Ube2q2, Cdc37, Tmem145, Plet1, Enpep, Gna14, Slc39a1, Bptf, Frmd4a, Ptgr3, Khdc4, Ppm1e, N4bp1, Zc3h15, Fbxo42, Trib3, Rnf183, Cep192, Cdsn, Taf15, Ahr,
Xbp1, Eml5, Zdhhc16, Ccdc88a, Fnbp1l, Prdm16, Ptp4a1, Sort1, Hmgcll1, Dipk2a, Dscam, Sh3bp5l, Cacnb4, Cxadr, Ednrb, Rdh10, Mob1b, Nr1d2, Anxa11, Htr4, Esrp1, Fyco1, Fam161a, Pipox, Actr2,
Celf6, Phf13, Asph, Siral2, Slc30a10, Snap23, Nuak1, Dab1, Phka2, Bach2, Igf1r, Lrriq3, Dcx, Scn2a, Chgb, Ahsg, Rapgef5, Prpf4b, Sh3gl3, Kpnb1, Rprd1b, Miip, Map1lc3b, Brms1l, Tiam1,
Rock1, Irf2bpl, Gnaq, Dazap2, Trim8, Ddah1, Dcun1d1, Slc1a1, Gpr22, Fam78a, Kdm5a, Megf11, Vps26b, Zmat4, Gdnf, Ints1, Whr1, Zfp827, Plekhm1, Ppp1r9a, Rnf152, Oprl1, Unc5d, Ilrun, Kpna3,
Dr1, Tmcc1, AW555464, Aph1a, Ddhd1, Stard13, Dcun1d4, Olig3, Hoxa5, Morf4l2, Ky, Ccbe1, Cdv3, Dock9, Epas1, Adra2a, Macir, Lrrc63, Nlgn2, Tectb, Ndrg1, Myo1b, Mitf, Fam43a, Ralgds,
Atp8a1, Plekhs1, Dntt, Itsn2, Smad1, Trim39, Foxk2, Shc4, Crem, Gpr155, Nudc, Unc13c, BC003266, Ocrl, Tob1, Nsd3, Ntng1, BC013529, Mapk8, Epb41l4b, Wapl, Foxf2, Atxn1l, Cep250, Limch1,
Nudt13, Cfap70, Clptm1l, Satb2, Tbc1d22a, Cdc27, Cyb561, Rab2a, Phf11d, Rsrp1, Clasp2, Gk, Pex5, Nedd4l, Unkl, Clic5, L1cam, Prkar1a, Acvr1, Mfap3, Ywhag, Hlf, Slc2a8, Syne2, Tle1,
Rnf44, Qki, Igsf5, Lmtk2, Cadm3, Plag1, Vcp, Samtor, Cobl, Fosl2, Esrrg, Vamp3, Ets2, Spen, Mecp2, Cbarp, Npm1, Ankrd28, Ip6k1, Rnf144a, Arid4a, Figla, Naa50, Mup3, Tmem86a,
Ppp1r12a, Hook3, Tln1, Foxq1, Akap17b, Fbxo28, Asb11, Ajuba, Rapgef6, Jazf1, Mag, Nufip2, Igsf3, Susd6, Slc2a3, Magi1, Xpr1, Usp48, Tmem50b, Marcks, Ago1, Eif5a2, Fanca, Erlin1, Dok4,
Stxbp5, Cacna2d1, Syndig1, Uhmk1, Onecut2, Snx18, Arhgef7, Septin8, Wasf2, Frmd5, Dgcr2, Pygo2, Tsnax, Msln, Adgrl1, Ltbp2, Sptbn1, Dnmt3a, Cimip4, Snx17, Sult1d1, Bmper, Kdelr1, Chst11, Mmd,
Atoh8, Ankib1, Schip1, Dennd5b, Slc30a1, Rexo5, Foxo3, Plp1, Adcy6, Zfp532, Insig2, Pde7a, Rnf208, Sv2b, Sys1, Abhd13, Tnk2, Arcn1, Chic1, Klhl18, Rundc3b, Kif2a, Lsm14a, Slc43a2, Elmo1,
Cbx5, Cadps2, Larp4, Dnajb9, Tab3, Gria1, Fgf9, Brpf3, Taok1, Prrg3, Pdia4, Glb1l, Frs2, Olfm1, Dcun1d3, Slc39a9, Myrip, Myadm, Dock4, Nfat5, Slc33a1, Mllt1, Sh3bgrl3, Sh3kbp1, Gli2,
Slc38a4, Sox2, Ammecr1l, Erc2, Slc1a2, Arhgef12, Vps36, Phaf1, Cited2, Elac1, Ccny, Yaf2, Fign, Scn8a, Cd164, Cntn1, Exoc4, Atg101, Ift38, Itpr1, Ireb2, Nid1, Bhlhe22, Has2, Gxylt1,
Morf4l1, Hbegf, Ank2, Pcdh10, Mcmbp, Rbm33, Lpp, Deptor, Rpa3, Fbxw7, Wdr44, Scn3a, Serf1, Zbtb44, Dhcr24, Fyttd1, Ell2, Ubxn10, Mapk1, Aatk, Trp53inp1, Slc16a9, Trim52, Dtd2, Oxr1,
Asap1, Neurod4, Klhl2, Eif3a, Rassf1, Hells, Tbc1d10c, Dcbld1, Pnpla2, Sh3bp1, Ppil1, Snai2, Cdo1, Rhod, Abhd18, Mpp1, Zfp36l1, Gga2, Jade2, Gemin8, Rhobtb1, Grina, Phf21b, Sh3bp4, Prdm1,
Diaph2, Arhgap29, Ktn1, Mecom, Fam120c, Daam1, Pdgfra, Sowahb, Lmod1, Mef2c, Napepld, Ccnj, Syncrip, Mindy2, Zfp36, C9orf72, Nadk2, Rasa1, Tns3, Pcx, Pfn1, Arhgef3, Sesn3, Kcnk18, F13a1,
Fam91a1, Kcnc3, Vps26a, S100a4, Zmpste24, Pik3r1, Atad2, Pcdh17, Slc28a2, Hycc2, Nkx2-2, Ilk, Ret, Cul2, Hes1, Psmd7, Cib4, Nucks1, Cep83, Arhgap31, Slitrk4, Slc4a7, Kcna2, Rtn4, Zcchc14,
Cfhr1, Wipi2, Ncoa4
